# PROK2

Organism: Homo sapiens
Source: miEAA, miRTarBase mature

microRNAs (6):
- hsa-miR-524-5p
- hsa-miR-96-5p
- hsa-miR-548c-3p
- hsa-miR-520d-5p
- hsa-miR-4729
- hsa-miR-5696
